Set: p2 portion of the substantia nigra pars compacta
Species: Mus musculus (genes given as human orthologs)
Database: Harmonizome dataset Allen Brain Atlas Adult Mouse Brain Tissue Gene Expression Profiles
Set type: tissue
Association: gene-tissue associations by differential expression of gene across tissues
Measurement: gene expression by in situ hybridization

High expression (239):
SLC10A1 LIX1 MAGEH1 KCND3 NTSR1 CFTR ANXA1 GUCY2C KCNS3 SLC6A3 TMEM132C KLHL1 CHRNB3 LYZL4 APBA1 CST3 ALDH1A1 DENND1B DDC FOXA1 ISL2 LBH EN1 LDOC1 EFCAB5
SPEM1 NTN1 BEND5 TP53I13 LRRC3B CYP2F1 F2R SCGB3A1 TOR1AIP2 ANKRD34B LETM2 SLC10A4 OVCA2 MAGI3 GPR158 ZDHHC2 IGSF10 MUC20 VWCE OSBPL11 COLGALT2 ASF1A IQCJ SEMA6D CABYR
SPAG1 BLOC1S6 DRD2 CHRNA4 ISG20 PAX5 RETREG1 CMBL FGF3 OR4K1 AGK TMOD2 TMPRSS3 PTP4A2 CPXM2 CHRNA5 SLAIN2 PARM1 F13B FAM184A PRAF2 ICAM4 SPATS2L IL31RA FCHSD1
DPPA5 TTC23L PABPC4L PTPRU PLCXD2 VAMP2 RARS1 SERPINE2 VASH2 ATIC VILL CHRM5 YTHDF3 CLSTN3 SLC18A2 RET UBE3D NTMT1 GOLT1B GXYLT1 CADM2 RBM17 OR5A1 KCNH6 CNTNAP4
CASQ1 PBX3 ARL6IP1 TSLIG3C WASF3 TAAR5 NDNF PRDX2 CYP11A1 RBMS3 GET3 GCH1 GFRA1 WDR25 PXMP4 ATG7 DECR1 SPATS1 SLITRK4 TIMCC INO80C BUD23 ALDH1L1 CDH8 CTNNA1
GPR82 XIAP AWAT2 CAMSAP1 ECH1 ATP6V1G1 BNIP2 EDN3 SOX21 SLCO1B3 FGL2 TIGAR SLC35G2 GABRP EIF2S3 SLC6A16 SKIDA1 YDJC MOAP1 DLK1 ERAP1 CYTH1 CMKLR1 HINT3 FSCN3
NTAN1 GBF1 PITX2 CAPZA1 FPGS DTNB RCCD1 ZBTB41 TESMIN ABCA1 LGALS3 AGPAT4 IFTAP UGT1A4 CLEC4D DHRS1 P2RX3 GTF2A1L TIMM9 SV2A AKR1B1 LRRC55 TACC3 MAOA POLDIP3
BPIFB6 ARHGAP24 NARF FGF21 NTF3 MAPK9 SPSB2 CDC6 NAT8B MIF PLA1A LAIR1 RIT1 DNAAF11 RAB8A VWC2L OR51B6 PLXNA1 CLSTN2 UGT2A3 FABP5 BRI3BP CD200R1 MRPL21 IL13RA1
MBOAT1 COX7A2L TNFRSF17 TSPAN6 GSTO1 YWHAQ P2RY10 FANK1 PNPO YWHAB AK1 RNF14 AP2M1 PMS1 ABRA TAGLN3 ALDH5A1 EEF1E1 RMDN2 XIRP2 TMIGD1 DNPEP SLC38A1 CLIC6 ALPG
CDCA7 CD247 SULT1B1 ELF2 GPR65 AREG ACE2 HOXC11 TRIM39 RNF34 TMEM14C LENG1 KIF3A SYT17

Low expression (282):
TNFAIP8 ZIC3 SPATA22 SYCP3 SLURP1 GSTM1 NPR1 C4orf17 KRT82 SHC4 RNF41 LRP2 FOXA3 ZNF408 COBLL1 AMBP TRPV2 LCN6 TM2D2 LRRN4 CIB1 SRSF11 PCDHA13 TMEM215 ACVR2A
NPVF HEBP2 PLAC8L1 MYBPC1 RBM44 FARP1 ADTRP TNFSF8 FRAS1 ZNF800 CBFB SUMO3 GALNT4 DUSP18 TEX28 DYNC2I1 GPSM3 CCDC80 CSNK1G3 SELENBP1 SHOC1 HSCB LSMEM1 C8G RBFOX1
LOC730159 SAPCD2 RNF19B MAGEB5 CEP57 CABCOCO1 C10orf90 ZNF274 LY96 C11orf91 ACAP3 STRC H1-3 FIBCD1 HBEGF GOLGA7B CA1 CFAP52 MSH5 CRIM1 GML EEF2KMT CDC26 EMC10 SLCO6A1
PUM1 CDK6 PPARGC1B CENPP UMODL1 B3GNT5 KLHL41 LIPT2 COL27A1 CBR4 C19orf67 TMED6 MRPL57 VRK1 TESK1 GRM6 STXBP5L TSPYL5 MYO9B ZDHHC18 GDPD5 PCDHGB7 CYB5R2 RBMX TBC1D30
SPTB MCM6 LOC102288414 PSMD8 OSBPL1A ADRA1A ANGPTL4 NPM3 HIVEP3 FAM107A TMEM273 PLK5 FSIP1 TMEM41A OMD ITPR3 MPHOSPH10 VSIG10L SRARP MANSC4 LIMK1 OTOF PPIL1 MEOX1 ERBIN
MAPK15 RALGAPB CD72 ZNF771 ZNF652 TRIO USP36 INS COX7A1 C12orf71 TOMM34 TRIM8 MYO1F NOD2 HFM1 XKR8 POLH FSTL4 IKZF4 GPR35 CCDC57 PPP1R15B CORO2B CKLF CACTIN
REG3A GLIPR2 PLPPR1 BHLHE40 DMXL1 MAP3K5 NT5C AOC3 GSTM2 TRAT1 XDH DTWD1 RNF7 SGO1 KIF21B ZNF473 FCGR1A STPG3 EXOC5 IRF4 RAB3D NEXN ANKRD35 CLEC4A ATF1
LMNB1 NMNAT1 FKTN ARHGEF28 TCAIM PARD3B PUS3 TAB2 PCLAF ERMAP GDPGP1 TFAP2B CNTN3 UTRN NUP107 S100A13 TPGS2 CYB5R4 RRM2 CFI CA11 SS18 PIGM QTRT2 CHP2
G2E3 EYA4 SRSF7 STIM2 ABTB1 GGN SKA1 DPP8 CEP20 ZC3H11A NKAIN2 CEACAM1 TAS2R31 R3HDM4 IL5RA CNOT8 MSX1 SMARCA4 PHF3 ARHGAP32 GCFC2 DHX29 TTC9B RELN C16orf46
TBL1X DDX6 TBK1 SPAG6 PRKD1 CRTAM GPRC5A CAPG PNMA3 PAG1 ISG20L2 BCORL1 CSF2RA ARPP19 MDGA2 PRDM10 DHX32 ZNF595 SYNDIG1 GMEB2 TXLNB MCM4 MS4A13 DNAH11 ST8SIA4
VPS45 ISLR2 GIPR WSCD2 ADAM32 TIPARP THRB GMPPB GRAP FOXN4 REV3L CNEP1R1 ORC2 IL20RA LAPTM4B KCNK7 CFAP44 SNIP1 KMT2C ZBTB7C RUFY4 CASP16P CHERP DTNA MYBPH
RHOT1 ACBD7 CENPH HOXA7 RBM15 ZBTB16 COCH
